Organism: Rattus norvegicus
Source: Gene Ontology annotations
Aspect: molecular function
Evidence codes: IEA electronic annotation

Genes annotated directly (1):
- Rdh16: enables, IEA

GO term: 11-cis-retinol dehydrogenase (NAD+) activity
Catalysis of the reaction: 11-cis-retinol--[retinol-binding protein] + NAD+ = 11-cis-retinal--[retinol-binding protein] + NADH + H+.
Identifier: GO:0106429
Parent terms: is a alcohol dehydrogenase (NAD+) activity
